Organism: Homo sapiens
Source: miEAA, miRPathDB WikiPathways mature

microRNAs (6):
hsa-miR-29b-3p hsa-miR-200c-3p hsa-miR-185-5p hsa-miR-200b-3p hsa-miR-199a-5p hsa-miR-106b-3p

microRNA set: Simplified Interaction Map Between LOXL4 and Oxidative Stress Pathway
